Gene list: PE(22:1(13Z)/22:1(13Z))
Species: Homo sapiens
Database: Harmonizome dataset HMDB Metabolites of Enzymes
Link: http://www.hmdb.ca/metabolites/HMDB09535
Set type: metabolite
Association: protein-metabolite associations by manual literature curation
Measurement: association by literature curation

Genes (42):
ABHD4, ATP10A, ATP10B, ATP10D, ATP11A, ATP11B, ATP11C, ATP8A1, ATP8A2, ATP8B1, ATP8B2, ATP8B3, ATP8B4, ATP9A, CEPT1, NAPEPLD, PEBP1, PEBP4, PEMT, PISD, PLA2G10, PLA2G12B, PLA2G1B, PLA2G2D, PLA2G2E,
PLA2G2F, PLA2G3, PLA2G4A, PLA2G4B, PLA2G5, PLA2G6, PLD1, PLD2, PLD3, PLD4, PLSCR1, PLSCR2, PLSCR3, PLSCR4, PLSCR5, PLTP, SELENOI
